# phospholipase C-activating G protein-coupled glutamate receptor signaling pathway

Organism: Danio rerio
Source: Gene Ontology annotations
Aspect: biological process
Evidence codes: IEA electronic annotation

A phospholipase C-activating G protein-coupled receptor signaling pathway initiated by glutamate binding to its receptor on the surface of a target cell, and ending with the regulation of a downstream cellular process, e.g. transcription.

Genes annotated directly (3):
- grm1a (glutamate metabotropic receptor 1a): involved in, IEA
- grm1b (glutamate metabotropic receptor 1b): involved in, IEA
- grm5a (glutamate metabotropic receptor 5a): involved in, IEA

Identifier: GO:0007206
Parent terms: is a phospholipase C-activating G protein-coupled receptor signaling pathway; is a G protein-coupled glutamate receptor signaling pathway
